# UV-Sensitive Syndrome 1

Organism: Rattus norvegicus
Source: Rat Genome Database disease ontology annotations
Evidence codes: ISO sequence orthology

Genes annotated directly (1):
- Ercc6 (ERCC excision repair 6, chromatin remodeling factor): ISO from OMIM; ISO from ClinVar PMID:10447254

Identifier: DOID:9006274
Synonyms: UVSS1
Parent terms: is a UV-sensitive syndrome
